Pathway: Isovaleric Acidemia
Species: Homo sapiens
Database: PathWhiz, Enrichment Map gene sets
Identifier: PW000500

Genes (28):
BCKDHB, PCCA, ABAT, ACAT1, ALDH6A1, DBT, PCCB, DLD, ACAD8, HSD17B10, MCCC1, ACADM, BCAT1, HMGCL, IVD, HIBADH, ACADS, ALDH2, ECHS1, ACADSB, OXCT1, HIBCH, HMGCS2, MCCC2, BCKDHA,
ACAA2, AUH, AOX1
